sensory perception of pain (GO:0019233)
Drosophila melanogaster, FlyEnrichr library GO Biological Process 2018

Set type: genes annotated to a Gene Ontology biological process

Genes (82):
alpha-Est1, bug, CARPB, CG10936, CG11638, CG11865, CG11878, CG12831, CG13047, CG13069, CG13074, CG13110, CG13243, CG13308, CG14075, CG14086, CG14252, CG14442, CG15167, CG15254, CG16775, CG16852, CG17650, CG18213, CG18249,
CG1847, CG18480, CG2698, CG30384, CG31267, CG31300, CG31908, CG3213, CG32176, CG32278, CG3330, CG3604, CG4073, CG5516, CG5611, CG5644, CG5819, CG5934, CG5969, CG6136, CG6294, CG6553, CG6901, CG7443, CG7778,
CG7800, CG7856, CG8008, CG8520, CG9067, CG9231, CG9447, CG9948, Chpf, Cyp4g15, Dora, firl, gas, Jasper, jef, jtb, kmr, Lztr1, meru, pain, ppk, ppk26, prim, qkr58E-2, rpk,
Snmp2, Sr-CIII, stj, subdued, thw, TrpA1, witty
